Organism: Homo sapiens
Source: ChEA3 tissue library, hematopoietic
Content: genes co-expressed with the factor in samples of this tissue

Co-expressed genes (300):
MAZ, U2AF2, NELFB, ZNF768, PPP6R1, KHSRP, PRRC2A, ZBTB12, MTA1, TRIM28, TRAF7, PTBP1, TELO2, GANAB, PRR12, SENP3, SCAF1, SF3A2, AKT1, SCRIB, NACC1, PKN1, NEURL4, HNRNPUL1, ATXN2L,
INPPL1, EEF2, MTA2, ARHGDIA, PRPF19, HNRNPL, CAPN15, LMNB2, ANAPC2, ERF, HNRNPUL2-BSCL2, ACTN4, CCDC106, RALY, DCAF15, KLF16, SDF4, APH1A, DGKZ, ZNF598, CSNK1G2, INTS1, NOP9, DAZAP1, PIEZO1,
EIF4G1, PSMD3, LRFN4, TSC22D4, BAG6, LMNB1, TMEM102, GNB1, BTBD2, ARHGEF2, SREBF2, PFKL, RAVER1, KDM5C, CIC, EIF5A, CENPB, PPP1R9B, TNRC18, ILF3, KCNAB2, CALM3, CLUH, PBX2, GRK2,
CHTF8, RPS2, TMEM259, SEC61A1, USP5, HNRNPUL2, SBF1, CLCN7, HDGF, SNRNP70, BLTP2, DDX54, NDOR1, ZDHHC8, CEP131, CCAR2, SPN, UBTF, UNC13D, ABHD16B, ATXN7L3, SUN2, CNOT3, DNM2, HMGA1,
CAPN1, INO80E, MYH9, TLN1, EIF4H, ESRRA, ZNF865, ZC3H7B, SSBP4, MGAT4B, FLNA, SPINDOC, NRROS, TBC1D9B, CTC-281F24.5, FASN, DGCR2, ATAD3A, CHD3, SLC4A2, SLC38A10, EIF4A1, H2AX, LRP5, RP11-958N24.1,
NUP210, SH3BP5L, PCNX3, WDR5, GRAMD4, AP1B1, PCYT2, SART1, TTLL12, NCOR2, TLE5, NOP53, PPAN-P2RY11, NUMA1, GSK3A, HNRNPM, TGFB1, RBM42, ZNF316, SRRT, USP19, CSK, SLC52A2, DPP7, MSN,
PHRF1, UBA1, UPF1, PARP10, CHERP, ABHD17A, YKT6, CLPTM1, SREBF1, SRRM2, PLXND1, AP3D1, RAB35, HDAC10, CPSF1, POLR2A, LSM14B, MBOAT7, RAB40C, HNRNPA0, PFN1, HSF1, CHPF2, LAMP1, RPS2P5,
RAB5C, CFL1, ACIN1, RAI1, SYMPK, GNB2, HNRNPK, RCC2, TTYH3, GNAI2, ATP13A1, MLC1, ZNF777, TMEM129, DVL1, ISY1-RAB43, FAM78A, ATP2A3, SURF4, PPP1R12C, TMEM250, TAOK2, CLSTN1, MARK2, FUT7,
CALR, UBE2M, ATP1A1, CORO1B, LZTS2, PNPLA6, LMF2, CICP14, MOGS, SMG5, SMARCB1, PKD1P1, YBX1, REXO1, IMPDH1, ESYT1, ACTG1, WDTC1, RP11-1212A22.1, LRRC59, HCFC1, VARS1, PKM, IRAK1, IDH2,
DOT1L, ARHGAP4, HMG20B, SMARCD2, NSMF, SND1, PCBP1, RPL7A, GJD3, TACC3, SH3BP1, FUS, SCYL1, AC005943.2, PCSK4, USF2, FSCN1, DNAJC5, ATN1, USP20, FBRSL1, ELK1, RAC3, RPS6KA4, ZNF219,
ZNF512B, ATP2A2, SBNO2, RP11-343C2.11, FURIN, NUCB1, ARFGAP1, SEPTIN9, BOP1, DLG4, HIRA, ACADVL, RPL6, ZNF787, P4HB, SF3A1, LYL1, RECQL4, SF1, YWHAG, RASGRP2, RASAL3, NCLN, MTSS2, MAF1,
SYNGAP1, LRRC45, DYNLL2, PACSIN2, MAP3K11, UBALD1, CTB-50L17.10, PTPN23, ANKRD63, CARM1, VAT1, PGAP6, CLASRP, MAP7D1, FLII, NOTCH1, FBXW5, SLC75A1, ZNF646, GRIK5, GRK6, FADS2, MAN2B1, SLC39A7, KMT2D

Transcription factor: FBXL19 (F-box and leucine rich repeat protein 19)
